Organism: Homo sapiens
Source: Harmonizome
Gene-disease associations curated from genetic association studies

alveolitis, extrinsic allergic: HLA-A, HLA-B, HLA-C, HLA-DQB1, HLA-DRB1
brain ischemia; hemorrhage: ABO, APOE, F13A1, F5, FGA, FGB
  disease cluster belonging to disease group cardiovascular (Genetic Association Database)
amphetamine-related disorders; psychoses, substance-induced: ADORA2A, CHRNA4, CHRNB2, CSNK1E, PPP3CC, SLC6A4
  disease cluster belonging to disease group chemdependency (Genetic Association Database)
skin cancer: CDKN1A
  An integumentary system cancer located_in the skin that is the uncontrolled growth of abnormal skin cells. (Human Disease Ontology, DOID_4159)
mutagen sensitivity: BLMH, GSTM1, GSTT1, NAT2, XRCC1, XRCC3
  disease cluster belonging to disease group other (Genetic Association Database)
allergies: HLA-DPB1, HLA-DQB1, HLA-DRB1, MS4A1
brain ischemia;: CETP, GSTO1, ITGA2, ITGB3, LPL, MTHFR
carcinoma, transitional cell; urologic neoplasms: BIRC5, GSTM1, GSTP1, GSTT1, NAT2, XRCC1
  disease cluster belonging to disease group cancer (Genetic Association Database)
breast cancer; testosterone; estradiol: SULT1A1, UGT1A1, UGT2B15, UGT2B4, UGT2B7
  disease cluster belonging to disease group cancer (Genetic Association Database)
lung diseases; mycobacterium avium-intracellulare infection; mycobacterium infections, atypical: IL12RB1, TLR2
  disease cluster belonging to disease group infection (Genetic Association Database)
dementia, vascular: ACE, APOE, ICAM1, MTHFR, SLC6A4, SREBF2
cerebral infarction; hypertension: ACE
  disease cluster belonging to disease group cardiovascular (Genetic Association Database)
hypertension, pregnancy-induced: AGT, ESR1, NOS3, SERPINE1, TGFB3
anemia, aplastic; aplastic anemia; disease susceptibility: HLA-DRB1
  disease cluster belonging to disease group hematological (Genetic Association Database)
glaucoma, primary open-angle; glaucoma, normal tension: OPTN
  disease cluster belonging to disease group vision (Genetic Association Database)
hearing loss, noise-induced; occupational diseases: SOD2
  disease cluster belonging to disease group other (Genetic Association Database)
abortion, habitual; activated protein c resistance; fetal growth retardation; hypertension; intrauterine growth retardation; pre-eclampsia; pregnancy complications, hematologic; thrombophilia: F2, F5
  disease cluster belonging to disease group reproduction (Genetic Association Database)
marijuana abuse; substance withdrawal syndrome: CNR1, FAAH
  disease cluster belonging to disease group chemdependency (Genetic Association Database)
scleroderma, systemic; systemic scleroderma; vascular diseases: PLAUR
  disease cluster belonging to disease group immune (Genetic Association Database)
charcot-marie-tooth disease; genetic diseases, x-linked: GJB1
  disease cluster belonging to disease group neurological (Genetic Association Database)
blau syndrome: NOD2
  An autosomal dominant disease characterized by familial granulomatous arthritis, uveitis and skin granulomas caused_by NOD2/CARD15 mutations. (Human Disease Ontology, DOID_0050678)
leukemia, chronic lymphocytic: HLA-B, HLA-DPB1, HLA-DQB1, HLA-DRB1, IGH, TNFRSF10A
  disease cluster belonging to disease group cancer (Genetic Association Database)
vitamin b 12: CLYBL, CUBN, FUT2, FUT6, MS4A3, TCN1
sclerosis: CD247, PSORS1C1, PSORS1C2, STAT4, TNIP1, TNPO3
opioid abuse: OPRM1
  A substance abuse that involves the recurring use of opioid drugs despite negative consequences. (Human Disease Ontology, DOID_11206)
neurotic disorders: GPC6, MDGA2, NKAIN2, NXPH1, PDE4D
personality traits; illegal drug use: SLC6A4
  disease cluster belonging to disease group psych (Genetic Association Database)
cholangitis, sclerosing; chronic ulcerative colitis; colitis, ulcerative: GPBAR1
  disease cluster belonging to disease group unknown (Genetic Association Database)
fatty liver; hepatitis; obesity: CYP2E1
  disease cluster belonging to disease group metabolic (Genetic Association Database)
chromosome aberrations; chromosome abnormality; infertility, male; oligospermia: AR
  disease cluster belonging to disease group unknown (Genetic Association Database)

Collection: GAD Gene-Disease Associations
